# heart rate

Organism: Homo sapiens
Source: DisGeNET, all sources
Class: Clinical Attribute

Score 0.1 to 0.3 (36):
- CA5A (carbonic anhydrase 5A)
- CACNA1D (calcium voltage-gated channel subunit alpha1 D)
- CACNA2D1 (calcium voltage-gated channel auxiliary subunit alpha2delta 1)
- CHRM2 (cholinergic receptor muscarinic 2)
- FADS1 (fatty acid desaturase 1)
- CD46 (CD46 molecule)
- MYH6 (myosin heavy chain 6)
- NAP1L1 (nucleosome assembly protein 1 like 1)
- RFX4 (regulatory factor X4)
- TFPI (tissue factor pathway inhibitor)
- CYTH3 (cytohesin 3)
- FADS2 (fatty acid desaturase 2)
- CELSR1 (cadherin EGF LAG seven-pass G-type receptor 1)
- RGS6 (regulator of G protein signaling 6)
- MTSS1 (MTSS I-BAR domain containing 1)
- POLI (DNA polymerase iota)
- PDE11A (phosphodiesterase 11A)
- SNX9 (sorting nexin 9)
- RBFOX1 (RNA binding fox-1 homolog 1)
- MARCHF1 (membrane associated ring-CH-type finger 1)
- ANKS1B (ankyrin repeat and sterile alpha motif domain containing 1B)
- CPNE5 (copine 5)
- FNDC3B (fibronectin type III domain containing 3B)
- NUBPL (NUBP iron-sulfur cluster assembly factor, mitochondrial)
- C1orf21 (chromosome 1 open reading frame 21)
- KIAA1755 (KIAA1755)
- UMODL1 (uromodulin like 1)
- EGLN3 (egl-9 family hypoxia inducible factor 3)
- CPNE8 (copine 8)
- CCDC141 (coiled-coil domain containing 141)
- SYT10 (synaptotagmin 10)
- CEP85L (centrosomal protein 85L)
- AGMO (alkylglycerol monooxygenase)
- MIR29B2CHG (MIR29B2 and MIR29C host gene)
- CFAP418-AS1 (CFAP418 antisense RNA 1)
- LINC01782 (long independently transcribed non-coding RNA 1782)

UMLS: C0018810
